MP_DECREASED_CIRCULATING_INTERLEUKIN_18_LEVEL
Mus musculus, MSigDB 2026.2.Mm, Mammalian Phenotype Ontology

reduction in the amount in the blood of a cytokine which enhances the cytotoxic activity of NK cells and cytotoxic T-cells and appears to play a role both as neuroimmunomodulator and in the induction of mucosal immunity

Exact source: MP:0008636

Members (10):
Aim2, Casp4, Ccdc92, F2rl1, Gbp5, Il18, Il1r1, Nlrp3, Nlrp6, Pycard
